Compounds and their targets, DGIdb
Organism: Homo sapiens
Each line gives the genes, then the name.

GRM4 (modulator; GuideToPharmacology) -> COMPOUND 1 [PMID: 22465637]
GRM4 (modulator; GuideToPharmacology) -> VU2957
GRM4 (modulator; GuideToPharmacology) -> LU AF21934
GRM4 (modulator; GuideToPharmacology) -> VU0400195
GRM4 (modulator; GuideToPharmacology) -> COMPOUND 7 [PMID: 20638279]
GRM4 (modulator; GuideToPharmacology) -> VU0359516
GRM5 (TTD) -> McN3377
GRM5 (TTD) -> 2-(substituted ethynyl)quinoline derivative 2
GRM5 (TTD) -> Bicarboxylic and tricarboxylic ethynyl derivative 2
GRM5 (TTD) -> Central azetidine derivative 1
GRM5 (TTD) -> Diazepinone derivative 4
GRM5 (TTD) -> Diazepinone derivative 5
GRM5 (TTD) -> Ethynyl compound 2
GRM5 (TTD) -> Ethynyl compound 7
GRM5 (TTD) -> Imidazopyridine and triazolopyridine compound 1
GRM5 (TTD) -> Imidazopyridine and triazolopyridine compound 3
GRM5 (TTD) -> N-alkylamide derivative 1
GRM5 (TTD) -> PMID28067079-Compound-95
GRM5 (TTD) -> Pyrazolopyrimidine derivative 2
GRM5 (TTD) -> Pyridine derivative 15
GRM5 (TTD) -> Pyridine derivative 17
GRM5 (TTD) -> Pyrrolidine derivative 2
GRM5 (TTD) -> Pyrrolidine derivative 3
GRM5 (TTD) -> Tetra-hydro-pyrazolopyrazine derivative 2
GRM5 (TTD) -> Tetra-hydro-pyrazolopyrazine derivative 5
GRM5 (TTD) -> 2-(substituted ethynyl)quinoline derivative 1
GRM5 (TTD) -> 2-(substituted ethynyl)quinoline derivative 4
GRM5 (TTD) -> 6-aryl-imidazopyridine and 6-aryl-triazolopyridine carboxamide analog 1
GRM5 (TTD) -> 6-aryl-imidazopyridine and 6-aryl-triazolopyridine carboxamide analog 3
GRM5 (TTD) -> Diazepinone derivative 1
GRM5 (TTD) -> Diazepinone derivative 3
GRM5 (TTD) -> Ethynyl compound 5
GRM5 (TTD) -> Imidazo[1,2-a]pyridine derivative 1
GRM5 (TTD) -> Pyrazolopyrimidine derivative 3
GRM5 (TTD) -> Pyridine derivative 12
GRM5 (TTD) -> Pyridine derivative 16
GRM5 (TTD) -> Tetra-hydro-oxazolopyridine derivative 1
GRM5 (TTD) -> Tetra-hydro-oxazolopyridine derivative 2
GRM5 (TTD) -> Tetra-hydro-oxazolopyridine derivative 4
GRM5 (TTD) -> Tetra-hydro-oxazolopyridine derivative 5
